# GATC

Organism: Homo sapiens
Source: miEAA, miRTarBase mature

microRNAs (13):
hsa-let-7b-5p, hsa-miR-122-3p, hsa-miR-1247-3p, hsa-miR-1976, hsa-miR-30a-5p, hsa-miR-340-3p, hsa-miR-4279, hsa-miR-4722-3p, hsa-miR-4740-3p, hsa-miR-6727-3p, hsa-miR-6747-3p, hsa-miR-6778-3p, hsa-miR-6827-3p
